# EB2

Organism: Homo sapiens
Source: Harmonizome dataset CCLE Cell Line Gene Expression Profiles
Set type: cell line
Association: gene-cell line associations by differential expression of gene across cell lines
Measurement: gene expression by microarray

disease: Burkitts lymphoma (B lymphocyte primary) (Cell Line Ontology, CLO_0002873)

High expression (815):
PLAC8L1, LOC100507250, DRAM2, PILRA, TSGA10, POGLUT1, LINC00174, LAMB2P1, CCDC163, MATN4, RPL32P3, AKAP17A, TRAIP, MCEE, ZRSR2, TSSK4, PROX2, SP110, NUB1, TSLIG1, SNHG15, TRAPPC2, ZNF79, STK33, TLR7,
OR7D2, STS, OVGP1, CBLN3, RAB40A, ZNF473CR, LOC100506124, ZNF441, WBP2NL, IGLV6-57, PTAFR, TRAV39, PM20D1, WARS1, ANKRD13C-DT, ZNF593, FLJ37201, RBM26-AS1, MYLK-AS1, PNPLA4, LOC644794, MAP4K1, ANKRD7, ZC3H8, RTCA,
SLC9B1, RASGRP3, PNKD, ATP1A1-AS1, ODAD4, CDKL3, GARS1, ITGAE, ZNF501, FHL5, PTPN22, SYVN1, SLC39A9, POC5, SNHG8, RAB3GAP2, IFNA2, CFAP299, LCA5L, ITIH4, ZBTB17, TRIM39, SPEF2, GEMIN8, SLAMF6,
UCN, TRIM26, RFPL3S, DNAJC27-AS1, CHTOP, DDX4, IFI44L, RWDD2B, SARNP, C2orf76, ZNF546, CMTR1, MED10, ZNF391, SNHG12, POLR2J4, ZCWPW1, UBQLNL, LEKR1, TRIM69, TFEB, LOC100130691, LOC100506476, SLAMF1, BSN-DT,
LOC389906, DESI2, SLC23A1, EIF2D, WDSUB1, LEAP2, DNAH1, EPB41L4A-AS1, MED8, SELENOK, UHRF2, PUDP, LOC100131564, LOC100289098, SAMD13, FLVCR1-DT, BUD31, POPDC2, SESN2, NOP58, LINC01553, RP9, FLJ37035, ZNF335, DNAJB2,
ASB3, LYSMD2, IFNB1, TMEM243, SHFL, RNF113A, FCGR2B, PATL2, TRANK1, LIN37, HCG26, DCP1A, DNAI4, SRA1, GARIN1A, SIDT1, PMS2P1, ZNF777, TMEM222, COG3, FAM13B, RYBP, CCDC66, HLA-C, YJU2B,
FAM186B, ZFAND3, CARS1, PCNP, NME6, TTC21A, ARIH2, COX8C, FCRL3, SEPTIN7P2, THAP2, UMODL1, SMDT1, EFCAB12, STX5, PLG, GTPBP10, NLRP4, AICDA, UIMC1, ZFX, SNHG1, MAP4K2, TOR3A, PSMB8,
DENND1C, STPG1, SPACDR, ST20, MX1, CD79A, C20orf96, ZNF583, TRMT13, NUP88, CNOT10, ZNF839, CYP2R1, RPS19, ZNF343, METTL5, GCSAM, ZIM3, DCAF17, TIMM9, KCNN3, GORASP2, DAZL, KLKB1, CEP19,
WDR41, LOC100130331, SNHG3, FAM114A2, KDM6A, CHMP4A, IQCH, TMEM167B, SIT1, TNFRSF13B, FBXL12, CCDC174, FAM209A, ATP6AP1L, ANKRD34A, RELB, RAD9B, GPER1, DNAJC27, YARS1, SLC25A38, RFX3, IZUMO2, CFAP47, AKIRIN2,
CHRNA6, SAMD9L, UBE2E1, NEK9, MEIG1, EIF1, CCT6B, SLC25A6, SYF2, NFX1, SMAD5-AS1, TNFSF8, TESK1, CD70, ISG20, BCDIN3D, MRPL36, GON7, FCRLA, LOC100506302, RUNX3, CDK13, ATIC, CEPT1, ZNF548,
LILRB1, P2RX5, SLC43A1, MIOS, SCNN1D, LY86-AS1, OFD1, CEP135, TMEM39A, C2orf81, CATSPERE, PSMB9, MDS2, LOC100505474, PARP11, FBXO16, CA5BP1, TATDN3, ZNF267, DYRK4, PRM1, ZNF425, MON1A, NFKBIE, LAIR2,
TMEM267, IFNK, MED26, SRP19, FCRL4, FBXO42, RPL11, ERCC6L2-AS1, ORC5, HAX1, LOC374443, RPL37A, DNAJB9, HORMAD2, ZNF763, CTBS, ASPHD2, ZDHHC18, CCR3, GNG2, SYTL1, DGUOK, MS4A14, GRIN2C, MYH3,
LINC02961, NEK8, CD27, FAF1, C19orf73, OR2J3, R3HCC1L, C1orf52, ADPRM, LOC100507291, DNAI3, ANKMY1, DDX49, TTLL11, LAPTM5, IGHV3-72, ATAD2B, APBA3, CLEC2D, MIIP, PCGF1, ACTMAP, SPAG5-AS1, SUGP1, ZNF775,
SHOC2, ANKRD34C, LOC100289495, CDKL1, CD53, FLT3LG, TMEM140, PIP4K2A, LNP1, TRAV30, FGD2, SLC25A12, CPNE5, ZNF821, HMCES, CCR5, SLC2A5, NFYC, GH1, ZNF253, LINC01590, C19orf18, SLC4A5, SMAD1, TMEM69,
SNX20, TAS2R5, NFKBIB, PEX5, ASNS, GEN1, LINC02145, SAA3P, IFNG, CEP120, PPP1R8, PRR14, CD80, ZMYM6, LAP3, NAPSB, METTL6, IRF8, OPN5, ACAP1, DZIP3, IMP4, SNHG32, ZNF541, OSBP,
ZKSCAN7, FGR, EPS15, PNRC2, AFTPH, ZNF563, ZNF182, CR2, OR6A2, HCRT, ZNF708, PRDM15, NBPF3, ADGRF3, ALPK1, AADACL2, FCHO1, LGALS13, TAF1D, MED18, HLA-DOB, LOC100506548, NLRP11, IL10, CEP104,
ENO1-AS1, SIGLEC10, DSC1, VAMP4, RNF32, FAM181A-AS1, MAP2K6, HTR3B, ZNF831, CDHR3, RASSF6, VAMP2, ZNF337, EGR4, ANKRD30BL, APLF, C5orf34, ASIC3, LOC100130705, SPATA45, ZC3H6, LOC100506606, TTC9C, CR1, TBX19,
C11orf65, REG1B, MBLAC2, NFKBIL1, KLHL12, RAD17, TRAV20, MCOLN2, BLK, POT1, FHIT, FIP1L1, BRAF, ALKBH8, R3HDML, RB1, DUSP28, LOC100131691, IGLV4-60, IFT57, OARD1, LOC728743, GNG7, ISG15, S100PBP,
CD79B, TXLNB, SPMIP4, RBM5, STX17, TYW5, RNF187, VNN3P, LYPLAL1, ZNF37A, TARS1, P2RY8, IGHD, SH2B2, SCN11A, UBIAD1, U2AF1L4, TAP2, SEPTIN6, CAB39, TCL1B, GNAT2, SLC25A46, ERN1, CARINH,
TMED5, USE1, SPZ1, CSRNP1, PROSER1, NSUN4, HARBI1, TRIM66, SARS1, POU2AF1, CAB39L, C19orf44, PPIG, MOS, CGGBP1, ETS1, LINC00158, TENT2, ZC3H11A, LIPT1, SMG7-AS1, EXOSC5, DMWD, CIPC, CRLF3,
UTS2B, PMAIP1, HSCB, SMU1, FCMR, PARP12, RCL1, SRRM5, DUSP2, ABCB9, STYXL1, EIF2AK2, GDF9, SMG7, LOC100507006, SERPINA9, RANGRF, BCAS4, HLA-E, DXO, IFT27, PRDM2, RBM43, C3orf62, TGDS,
HAPSTR1, ACKR5, P2RX3, MAP2K1, SHLD1, NVL, ELK4, FAM76A, METTL25B, AGBL2, COX7A2L, CEP85L, LOC100506797, ACTL7A, DNAH6, ZNF251, PRKAR2B, MROH8, FCRL5, BBS4, KCNA3, EIF2AK3, ANGPTL7, DZANK1, RPL35A,
ZDHHC21, SLC9A9, RNGTT, MRPS18A, HCP5, HEY2, IGHV1-69, CNR1, BANK1, ATP23, SETX, PPM1M, SPDYA, CYLC2, CYP2E1, LOC100288637, BUB1, SMAP2, ZFAND4, ZNF266, SP140, RPF1, FCRL1, MBD4, SSH2,
OR2H2, VNN2, BTLA, XAF1, MTIF2, KATNAL2, AFF3, PPM1N, ABI3, GPN2, SRSF11, WDR64, CLASRP, IGHM, LNPEP, TAF4B, TRIM68, RNF19B, NUDT9P1, CRB1, RABGAP1L, NIN, CEACAM21, LINC00339, P2RY10,
ZNF875, SEMA4A, SCAND2P, TIMM44, CCDC191, CCDC141, UVRAG, MYSM1, RAB39B, SIRT6, TERF2, STAT4, CPLX3, DTX3L, ZFP69, RLN1, RAB3GAP1, DYNC2LI1, LOC284561, LSM10, EBI3, CNR2, ZC3H12B, DORIP1, IFI30,
GVINP1, CYBB, FCRL2, DCAF10, CLDN15, FBXO10, TRAV22, TMEM182, CRIP3, ATOSA, STAT1, ARMC12, CD72, THAP3, ALOX5AP, PMS1, DPF2, PABIR3, MS4A7, YTHDC1, AEN, DSG1, ADPRH, ZFAS1, OTOS,
MDM4, CD48, METTL18, RFX5, TLK1, FCER2, PYHIN1, PLCXD1, ZBP1, TMEM131, RFESD, CDC25C, RAD54L2, TNFRSF13C, GZF1, CD37, ZZZ3, YY1AP1, AKAP8L, B4GALT3, CD69, AMMECR1, ITGAX, LRRC8D, GRHPR,
COQ8A, LOC100506016, RLN2, GCC1, GNAL, SPACA3, SLC25A42, LOC100507616, SNX11, SENP2, EIF3D, LINC00550, CYTH1, KLK4, UBE2L6, SS18L2, SERPINB10, BFSP2, ZNF581, ERICH6, PKHD1L1, MOGAT1, PDZD2, SETD2, PIGH,
IFNA21, C9orf85, CENPL, SPACA9, PVT1, ADAR, IL2, SOS1, TMEM39B, PLEK, LOC100507599, CXorf65, SPI1, SPHK2, KCNJ1, FLACC1, TRAPPC6B, LIMD2, KRCC1, PCK2, UNC13C, RAPGEF6, ZNF92, DPH3, FAM241A,
PPM1K, PCDHGC4, TTC32, SHISA5, DCAF4L1, ZMAT5, ABCA6, TMCO2, CNOT4, MAP2K5, IRF1, FBXO4, TBC1D22B, C5orf63, YAF2, PSIP1, PLGRKT, DPEP2, BCS1L, ZNF852, LAX1, ZMYM5, TRIM4, ZNF491, ITPRID1,
LRRC39, HLA-DRB1, STAP1, TMED8, ABI1, C21orf91, PVRIG, FBXO41, BRAP, PREB, XAB2, RIOX2, RALGPS2, NKAPP1, ZNF275, CD19, CD86, DKFZp451B082, SPATA24, CDPF1, LRRC37B, SSR3, FRY-AS1, PRKD2, SLC35D1,
MXI1, LZTS1, SLC6A16, SNHG11, KLHL3, ADO, PUS10, MS4A1, TJAP1, LTA, NICN1, TXLNG, ATG2B, MYCBP2, SELL, POU2F2, BAX, P2RX7, ERMN, MRPS31, HLA-DOA, SGPP1, PHF11, TMEM232, GPR155,
ABCA11P, S100Z, MAMDC4, CD38, MZB1, NUP210P1, CD200R1, YBEY, HLA-DQA1, PPP1R35, RUBCN, PIGC, CCR6, FUZ, ZNF14

Low expression (325):
HSP90AA1, MYL6, CD63, ZBTB4, ESYT1, PHB1, CDH24, UNG, HAGH, IPO7, ABCC10, PSMD1, ARHGEF11, METTL1, HSPA8, HACD3, FAHD1, CDYL, RTL8C, CRY1, PSMB6, ACSS2, COA3, SERPINB6, PDIA5,
SLC11A2, YARS2, ZMIZ1, DCTD, CORO1B, CDK2, TIMM23, RAPGEF2, PERP, TOR1B, LOC643923, ARL1, MDH1, CCNE2, EPOP, REM1, TBCD, ZNF358, RAB12, BAG3, SDCBP, UNKL, SAR1A, DNM1L, CDC42BPA,
GRIK3, RHOC, MIMS2, SPR, SHB, ANO10, NDFIP1, YES1, PRXL2C, TUBA1C, TUBB4B, FOXH1, DUSP3, RUSC1, PAM, MED21, FUBP3, TSEN34, DNASE1L1, MATK, TBC1D7, ZNF341, TENM4, COX4I2, FADS1,
FAN1, FOXJ2, TBC1D12, SELENOW, CDK2AP1, RTN4, ZBTB42, AOAH, INPP5F, MYL11, STAM, ADCY6, TM2D3, PRDX3, RAB32, PCBD1, CST3, DBN1, PTMS, CACNB3, SNRPD3, PLOD3, SLC2A4RG, SEMA4C, BICD2,
ANKMY2, JADE3, CFL1, OAF, JKAMP, SULT2A1, FUCA2, CTBP2, IDH1, METRN, LOC100507507, ZDHHC15, ACVR1, MGAT4B, SFXN3, YWHAH, MINDY1, DYNC1LI2, TNFAIP1, PIGW, RARS1, INSYN2A, SMIM13, UXS1, HEXIM1,
F7, DHX9, RHPN1-AS1, ZNRF3, CHMP6, CSE1L, TLCD3B, CENPB, RDX, TLCD1, ADI1, SELE, CALM2, LGALS3, NDFIP2, NTAQ1, IL36B, PLCH2, PURB, DHX32, SFTA3, NCK2, ANKRD50, PLCB3, PCYOX1,
CALM1, DDX47, IGF1R, SPTLC1, SYNJ2BP, GIPC1, SOCS6, ANKRD9, NICOL1, ID1, ZNF285, PCCA, PKP4, S100A11, PCBP4, UBC, PDZD8, RHEB, CEACAM19, LAPTM4B, NRM, KCNV1, TYRO3, CEBPD, SOCS3,
BEX3, THRA, SEPTIN11, ZNF577, TMEM51, TLCD3A, NAE1, ECI2, LACTB, HEXB, LRP5, HACL2, FZD6, DPY19L1, C11orf21, PXMP4, C12orf56, NIPSNAP3A, DNAJB1, PGP, SPECC1, CYSTM1, CTNNB1, NUAK1, RFK,
ZNF367, GSTO1, MTFR1, COL25A1, RGMB, PIR, PECR, MAEA, PTTG1IP, MITF, PGK1, PLXNA1, ALDOA, IRS2, MPP3, ZNF207, LZTS2, BTD, DLG5, NR1D1, SDHC, LINC01023, MGAT5B, MRPS28, LYRM4,
DGCR11, PPP4R1, CSTB, TCF7L2, ARHGEF17, REXO6P, CTSB, IL13, TEAD1, TPI1, NUDCD1, SUMO4, VKORC1, PXDC1, SPIN1, EFHD1, BAIAP2, ATRN, PPA2, ADIPOQ, TEAD4, HSBP1, PAFAH1B2, NANP, CEMP1,
MICALL2, DYNC1I1, ALPI, GPHN, ZNF74, HEBP2, SLC25A24, KATNBL1, RIBC2, KIF5B, APMAP, PRKAG2, KIFBP, FNDC9, ASPH, KCP, LCE3D, GLIS2, PHRF1, RTL6, EPB41L1, DDX6, SLC27A4, FNBP1L, ARID2,
GALNT11, ALG10, APP, PAGE1, TMEM14C, AKT1, GAS2L3, ANLN, MMGT1, STXBP1, ADAM21, PC, SVIL, MRPL52, AGPAT2, KCTD3, TOM1L1, RCN2, LDLR, SNX33, MAPK7, CEBPE, SMG8, CHCHD6, ANP32CP,
TMEM185B, ADCY9, SRSF1, TTC39B, NMRAL1, IL27, NPDC1, SCN7A, CLIC1, LACTB2, PLCD3, GPR107, PON2, C4orf54, VPS26A, SLC39A4, CD9, CD151, HSPA1B, CTNNA1, TIRAP, DPY19L4, PSMB3, MGC34800, CPNE3
